GO term: ankyrin-1 complex
Species: Homo sapiens
Database: Gene Ontology annotations
Description: A complex composed of ANK1, RHCE, RHAG, SLC4A1, EPB42, GYPA, GYPB and AQP1, that functions in the stability and shape of the erythrocyte membrane in human.
Identifier: GO:0170014
Synonyms: ankyrin complex; erythrocyte ankyrin-1 complex
Parent terms: is a membrane protein complex
Aspect: cellular component
Evidence codes: IDA direct assay; IEA electronic annotation

Genes annotated directly (8):
- GYPA (glycophorin A (MNS blood group)): part of, IDA PMID:35835865; IEA
- ANK1 (ankyrin 1): part of, IDA PMID:35835865
- SLC4A1 (solute carrier family 4 member 1 (Diego blood group)): part of, IDA PMID:35835865
- RHAG (Rh associated glycoprotein): part of, IDA PMID:35835865
- RHCE (Rh blood group CcEe antigens): part of, IDA PMID:35835865
- EPB42 (erythrocyte membrane protein band 4.2): part of, IDA PMID:35835865
- GYPB (glycophorin B (MNS blood group)): part of, IDA PMID:35835865; IEA
- AQP1 (aquaporin 1 (Colton blood group)): part of, IDA PMID:35835865
